traversing start control point of mitotic cell cycle
Aspergillus nidulans FGSC A4, Gene Ontology annotations

A cell cycle process by which a cell commits to entering S phase via a positive feedback mechanism between the regulation of transcription and G1 CDK activity.

Identifier: GO:0007089
Parent terms: is a positive regulation of G1/S transition of mitotic cell cycle
Aspect: biological process
Evidence codes: IBA biological aspect of ancestor; IEA electronic annotation

Genes annotated directly (6):
- ANIA_00844 (SDA1 family protein): involved in, IEA
- ANIA_02130 (putative cell division control protein Cdc25): involved in, IBA
- ANIA_03159 (Ras-GEF domain-containing protein): involved in, IBA
- ANIA_05820 (cystathionine beta-synthase CYS4): involved in, IEA
- ccr4: involved in, IEA
- nimE (B-type cyclin nimE): involved in, IBA
